Organism: Danio rerio
Source: FishEnrichr library GO Biological Process 2018
Set type: genes annotated to a Gene Ontology biological process

Genes (9):
- gna14a (G protein subunit alpha 14a)
- drd3 (dopamine receptor D3)
- drd4-rs (dopamine receptor D4 related sequence)
- si:ch211-207c7
- gna11a (G protein subunit alpha 11a)
- drd4a (dopamine receptor D4a)
- gna11b (G protein subunit alpha 11b)
- gna15.3 (G protein subunit alpha 15, tandem duplicate 3)
- gna14 (G protein subunit alpha 14)

Gene set: phospholipase C-activating dopamine receptor signaling pathway (GO:0060158)
